Organism: Homo sapiens
Source: miEAA, GO Annotations indirect mature

microRNAs (324):
hsa-miR-3940-3p, hsa-miR-6778-3p, hsa-miR-150-5p, hsa-miR-4524a-3p, hsa-miR-335-5p, hsa-miR-548aw, hsa-miR-15b-5p, hsa-miR-4441, hsa-miR-9-5p, hsa-miR-17-5p, hsa-miR-670-5p, hsa-miR-503-5p, hsa-miR-29a-3p, hsa-miR-142-5p, hsa-miR-6509-3p, hsa-miR-557, hsa-miR-4735-5p, hsa-miR-5590-3p, hsa-miR-3198, hsa-miR-603, hsa-miR-5692a, hsa-miR-1299, hsa-miR-765, hsa-miR-875-3p, hsa-miR-7106-5p,
hsa-miR-3688-3p, hsa-miR-6769b-5p, hsa-miR-95-5p, hsa-miR-377-3p, hsa-miR-4438, hsa-miR-26b-5p, hsa-miR-3606-5p, hsa-miR-6124, hsa-miR-7155-5p, hsa-miR-6870-3p, hsa-miR-6749-3p, hsa-miR-567, hsa-miR-429, hsa-miR-3150b-3p, hsa-miR-8055, hsa-miR-369-3p, hsa-miR-29b-3p, hsa-miR-218-2-3p, hsa-miR-25-3p, hsa-miR-4755-5p, hsa-miR-3941, hsa-miR-520d-5p, hsa-miR-106b-5p, hsa-miR-3909, hsa-miR-1-5p,
hsa-miR-30e-3p, hsa-miR-424-5p, hsa-miR-122b-5p, hsa-miR-4279, hsa-miR-16-1-3p, hsa-miR-4740-3p, hsa-miR-5692c, hsa-miR-548as-3p, hsa-miR-548z, hsa-miR-6780a-3p, hsa-miR-4775, hsa-miR-6769b-3p, hsa-miR-4483, hsa-miR-6838-5p, hsa-miR-548ay-3p, hsa-miR-199a-3p, hsa-miR-6855-5p, hsa-miR-3613-3p, hsa-miR-598-5p, hsa-miR-6852-3p, hsa-miR-199a-5p, hsa-miR-218-5p, hsa-miR-1208, hsa-miR-495-3p, hsa-miR-1250-3p,
hsa-miR-193b-5p, hsa-miR-186-5p, hsa-miR-524-5p, hsa-miR-324-5p, hsa-miR-1909-3p, hsa-miR-34a-5p, hsa-miR-372-3p, hsa-miR-219a-5p, hsa-miR-211-5p, hsa-miR-141-5p, hsa-miR-6745, hsa-miR-4444, hsa-miR-181c-3p, hsa-miR-1287-5p, hsa-miR-6825-5p, hsa-miR-3140-3p, hsa-miR-7-2-3p, hsa-miR-3692-5p, hsa-miR-497-5p, hsa-miR-942-3p, hsa-miR-876-3p, hsa-miR-3135b, hsa-miR-6875-5p, hsa-miR-548aj-3p, hsa-miR-4497,
hsa-miR-362-3p, hsa-miR-6756-5p, hsa-miR-548aa, hsa-miR-548ap-3p, hsa-miR-718, hsa-miR-4277, hsa-miR-1301-3p, hsa-miR-3121-3p, hsa-miR-570-3p, hsa-miR-3163, hsa-miR-181a-2-3p, hsa-miR-107, hsa-miR-4668-5p, hsa-miR-6807-5p, hsa-miR-122-3p, hsa-miR-126-5p, hsa-miR-548e-5p, hsa-miR-3148, hsa-miR-18a-3p, hsa-miR-508-3p, hsa-miR-548h-3p, hsa-miR-205-5p, hsa-miR-5584-5p, hsa-miR-7110-3p, hsa-miR-6849-3p,
hsa-miR-1293, hsa-miR-5009-3p, hsa-miR-3126-5p, hsa-miR-4446-5p, hsa-miR-6766-3p, hsa-miR-1245a, hsa-miR-1-3p, hsa-miR-548ae-3p, hsa-miR-3924, hsa-miR-5589-5p, hsa-miR-576-5p, hsa-miR-299-5p, hsa-miR-548x-3p, hsa-miR-6769a-5p, hsa-miR-3170, hsa-miR-509-3-5p, hsa-miR-30d-3p, hsa-miR-584-3p, hsa-miR-548t-3p, hsa-miR-3156-5p, hsa-miR-6748-5p, hsa-miR-211-3p, hsa-miR-204-5p, hsa-miR-181a-5p, hsa-miR-5006-3p,
hsa-miR-451b, hsa-miR-6764-5p, hsa-miR-548ah-3p, hsa-miR-20a-5p, hsa-miR-8485, hsa-miR-4524b-5p, hsa-miR-921, hsa-miR-1205, hsa-miR-8062, hsa-miR-548j-3p, hsa-miR-3179, hsa-miR-423-3p, hsa-miR-149-5p, hsa-miR-6722-3p, hsa-miR-299-3p, hsa-miR-7111-3p, hsa-miR-4309, hsa-miR-3680-3p, hsa-miR-520h, hsa-miR-16-5p, hsa-miR-4726-3p, hsa-miR-3118, hsa-miR-1277-5p, hsa-miR-134-5p, hsa-miR-144-3p,
hsa-miR-4778-3p, hsa-miR-34b-3p, hsa-miR-6871-3p, hsa-miR-4524a-5p, hsa-miR-137-3p, hsa-miR-5692b, hsa-miR-200b-3p, hsa-miR-590-3p, hsa-miR-133a-3p, hsa-miR-330-3p, hsa-miR-6873-3p, hsa-miR-5196-5p, hsa-miR-93-5p, hsa-miR-5193, hsa-miR-29c-3p, hsa-miR-4784, hsa-miR-548bb-3p, hsa-miR-185-5p, hsa-miR-509-5p, hsa-miR-4722-3p, hsa-miR-147a, hsa-miR-4731-5p, hsa-miR-3646, hsa-miR-568, hsa-miR-145-5p,
hsa-miR-125a-5p, hsa-miR-8079, hsa-miR-4418, hsa-miR-2355-3p, hsa-miR-4443, hsa-miR-101-3p, hsa-miR-6881-3p, hsa-miR-873-5p, hsa-miR-4646-3p, hsa-miR-5002-3p, hsa-miR-383-5p, hsa-miR-6793-5p, hsa-miR-5682, hsa-miR-6835-3p, hsa-miR-4270, hsa-miR-6840-3p, hsa-miR-548am-3p, hsa-miR-552-5p, hsa-miR-1289, hsa-miR-125a-3p, hsa-miR-527, hsa-miR-518a-5p, hsa-miR-146a-5p, hsa-miR-374b-5p, hsa-miR-4445-5p,
hsa-miR-6836-5p, hsa-miR-205-3p, hsa-miR-636, hsa-miR-106a-5p, hsa-miR-660-3p, hsa-miR-200c-3p, hsa-miR-374a-5p, hsa-miR-30a-3p, hsa-miR-6885-3p, hsa-miR-6880-5p, hsa-miR-450b-5p, hsa-miR-410-3p, hsa-miR-6883-3p, hsa-miR-153-5p, hsa-miR-582-5p, hsa-miR-302d-3p, hsa-miR-1915-3p, hsa-miR-6128, hsa-miR-4723-3p, hsa-miR-374b-3p, hsa-miR-6504-3p, hsa-miR-126-3p, hsa-miR-4286, hsa-miR-363-5p, hsa-miR-548d-3p,
hsa-miR-7-1-3p, hsa-miR-4747-5p, hsa-miR-92a-3p, hsa-miR-5702, hsa-miR-320a-3p, hsa-miR-3121-5p, hsa-miR-5694, hsa-miR-4646-5p, hsa-miR-504-5p, hsa-miR-181b-5p, hsa-miR-1252-3p, hsa-miR-3662, hsa-miR-507, hsa-miR-4326, hsa-miR-5688, hsa-miR-6759-5p, hsa-miR-582-3p, hsa-miR-7151-3p, hsa-miR-1976, hsa-let-7b-5p, hsa-miR-924, hsa-miR-15a-5p, hsa-miR-3183, hsa-miR-561-3p, hsa-miR-6872-3p,
hsa-miR-1185-2-3p, hsa-miR-4327, hsa-miR-4782-3p, hsa-miR-335-3p, hsa-miR-27a-3p, hsa-miR-195-5p, hsa-miR-646, hsa-miR-548aq-3p, hsa-miR-378a-3p, hsa-miR-4263, hsa-miR-548ac, hsa-miR-329-3p, hsa-miR-6760-3p, hsa-miR-6754-5p, hsa-miR-361-5p, hsa-miR-6882-5p, hsa-miR-21-5p, hsa-miR-7847-3p, hsa-miR-3612, hsa-miR-206, hsa-miR-548at-5p, hsa-miR-203a-3p, hsa-miR-744-5p, hsa-miR-3202, hsa-miR-623,
hsa-miR-548at-3p, hsa-miR-297, hsa-miR-4294, hsa-miR-204-3p, hsa-miR-101-5p, hsa-miR-520g-3p, hsa-miR-6817-3p, hsa-miR-4789-5p, hsa-miR-140-5p, hsa-miR-6875-3p, hsa-miR-6132, hsa-miR-6747-3p, hsa-miR-20b-5p, hsa-miR-6727-3p, hsa-miR-650, hsa-miR-373-3p, hsa-miR-217-5p, hsa-miR-656-3p, hsa-miR-6873-5p, hsa-miR-296-5p, hsa-miR-1207-3p, hsa-miR-4719, hsa-miR-6766-5p, hsa-miR-676-3p

microRNA set: positive regulation of vascular endothelial growth factor signaling pathway (GO:1900748)
